Gene set: LINC00994
Species: Homo sapiens
Database: Enrichr library lncHUB lncRNA Co-Expression
Set type: genes whose expression correlates most with the named gene across public RNA-seq samples
Resource: https://amp.pharm.mssm.edu/lnchub/

Genes (100):
RHBDL3, RAB41, CDH20, NCAM1, LASP1NB, PCDHGA7, FAM168A, PCDHGA5, PCDHGA4, SYT11, ALDOC, CLASP2, DCLK2, DENND5A, NLGN2, SPARCL1, ENHO, PCDHGA6, PCDHGA9, DSCAM, NAP1L3, KLHL32, GPM6B, PCDHGC5, PCDHGA8,
APC2, LHFPL4, PCDHGB5, MTSS2, PHYHIPL, PCDHGC3, RND2, GAREM2, AMER2, GPM6A, TMOD2, ASIC1, GRIK4, PCDHGA3, GPRC5B, PCDHGA1, CDH10, PCDHGB4, GNAO1, PCDHGB2, KCNN3, ATP6V1G2, PCYT1B, LRRTM3, SMIM45,
RASL10A, DAAM2, FRMPD3, SALL2, CSPG5, C14orf132, ADAM22, WASF3, PCDHGA2, IL17D, RFTN2, ADCY2, THRA, OLIG2, NRXN2, FXYD6, SLC25A26, GALNT13, LUZP2, PCDHGC4, SOX8, CTNND2, SMOC1, PEA15, PCDHGA10,
PCDHGA12, PDZD4, CADM2, ADGRB3, PCDHGB1, GPR75, PCDHGB6, KCNJ10, OLIG1, SCD5, NKAIN4, NRXN1, TAFA5, ADCYAP1R1, RASSF2, QKI, PCDHGB3, LSAMP, FMN2, PCDHGA11, NDRG2, ZCCHC24, ZDHHC22, GRIA4, PCDHGB7
